microRNA set: Pigh
Species: Mus musculus
Database: miEAA, miRTarBase mature

microRNAs (15):
- mmu-miR-30e-5p
- mmu-miR-30b-5p
- mmu-miR-290a-5p
- mmu-miR-30d-5p
- mmu-miR-30a-5p
- mmu-miR-1954
- mmu-miR-384-5p
- mmu-miR-30c-5p
- mmu-miR-5101
- mmu-miR-3471
- mmu-miR-3970
- mmu-miR-292a-5p
- mmu-miR-5125
- mmu-miR-3110-5p
- mmu-miR-669b-5p
